Organism: Homo sapiens
Source: Harmonizome dataset HMDB Metabolites of Enzymes
Set type: metabolite
Association: protein-metabolite associations by manual literature curation
Measurement: association by literature curation

Genes (34):
- SLC27A1 (solute carrier family 27 member 1)
- CPT1A (carnitine palmitoyltransferase 1A)
- LPL (lipoprotein lipase)
- P4HB (prolyl 4-hydroxylase subunit beta)
- APOA5 (apolipoprotein A5)
- CES1 (carboxylesterase 1)
- APOB (apolipoprotein B)
- MOGAT3 (monoacylglycerol O-acyltransferase 3)
- LIPF (lipase F, gastric type)
- PNLIPRP2 (pancreatic lipase related protein 2 (gene/pseudogene))
- APOA4 (apolipoprotein A4)
- DGAT1 (diacylglycerol O-acyltransferase 1)
- APOC3 (apolipoprotein C3)
- LIPC (lipase C, hepatic type)
- APOA1 (apolipoprotein A1)
- LIPG (lipase G, endothelial type)
- CPT1B (carnitine palmitoyltransferase 1B)
- LIPA (lipase A, lysosomal acid type)
- MOGAT2 (monoacylglycerol O-acyltransferase 2)
- PNPLA4 (patatin like domain 4, phospholipase and triacylglycerol lipase)
- MOGAT1 (monoacylglycerol O-acyltransferase 1)
- PNLIPRP1 (pancreatic lipase related protein 1)
- PNLIP (pancreatic lipase)
- PLB1 (phospholipase B1)
- MTTP (microsomal triglyceride transfer protein)
- PNPLA3 (patatin like domain 3, 1-acylglycerol-3-phosphate O-acyltransferase)
- CPT2 (carnitine palmitoyltransferase 2)
- CD36 (CD36 molecule (CD36 blood group))
- CEL (carboxyl ester lipase)
- DGAT2 (diacylglycerol O-acyltransferase 2)
- LIPE (lipase E, hormone sensitive type)
- APOE (apolipoprotein E)
- CETP (cholesteryl ester transfer protein)
- MGLL (monoglyceride lipase)

Gene set: TG(22:0/20:2n6/22:1(13Z))
Link: http://www.hmdb.ca/metabolites/HMDB46689
